# monocyte homeostasis

Organism: Bos taurus
Source: Gene Ontology annotations
Aspect: biological process
Evidence codes: IEA electronic annotation

The process of regulating the proliferation and elimination of monocytes such that the total number of monocytes within a whole or part of an organism is stable over time in the absence of an outside stimulus.

Genes annotated directly (1):
- SH2B3 (SH2B adaptor protein 3): involved in, IEA

Identifier: GO:0035702
Parent terms: is a leukocyte homeostasis; is a myeloid cell homeostasis
